Isoleucine biosynthesis
Homo sapiens, PANTHER Pathway, Enrichment Map gene sets

Identifier: P02748

Genes (3):
BCAT1 BCAT2 HACL2
